# normal plasma membrane sterol distribution

Organism: Schizosaccharomyces pombe
Source: PomBase single-locus phenotype annotations

A localization phenotype observed in the vegetative growth phase of the life cycle in which the distribution of sterols in the plasma membrane is normal (i.e. indistinguishable from wild type).

Genes whose perturbation gives this phenotype (3):
- sec8 (exocyst complex subunit Exo4): nmt81-sec8+ (wild_type, Knockdown, microscopy) PMID:32320462
- btn1 (battenin CLN3 family protein): btn1delta (deletion, microscopy) PMID:18346214
- pps1 (CDP-diacylglycerol-serine O-phosphatidyltransferase Pps1): pps1delta (deletion, microscopy) PMID:27852900

Further genes annotated to more specific terms (6):
arp2, mid1, spn4, cdc14, imp2, cdc11

Identifier: FYPO:0004963
Synonyms: normal plasma membrane sterol distribution during vegetative growth
Parent terms: is a normal sterol distribution
Child terms with annotated genes: normal medial membrane band sterol distribution (6)
